female mating behavior
Drosophila melanogaster, Gene Ontology annotations

The specific behavior of a female organism that is associated with reproduction.

Identifier: GO:0060180
Parent terms: is a mating behavior
Child terms with annotated genes: female courtship behavior (2); regulation of female receptivity (38)
Aspect: biological process
Evidence codes: IMP mutant phenotype

Genes annotated directly (6):
- 5-HT7 (5-hydroxytryptamine (serotonin) receptor 7): involved in, IMP PMID:21674056
- Ilp2 (Insulin-like peptide 2): involved in, IMP PMID:20739318
- Ilp3 (Insulin-like peptide 3): involved in, IMP PMID:20739318
- Ilp5 (Insulin-like peptide 5): involved in, IMP PMID:20739318
- InR (Insulin-like receptor): involved in, IMP PMID:20739318
- Lnk (Lnk): involved in, IMP PMID:20739318

Further genes annotated to more specific terms (39):
- SP (Sex Peptide)
- Dup99B (Ductus ejaculatorius peptide 99B)
- CG9997 (uncharacterized protein)
- intr (intrepid)
- dati (datilografo)
- pain (painless)
- aqrs (aquarius)
- antr (antares)
- spin (spinster)
- EbpII (Ejaculatory bulb protein II)
- retn (retained)
- lectin-46Cb (lectin-46Cb)
- CG17575 (uncharacterized protein)
- bol (boule)
- Mst57Db (Male-specific RNA 57Db)
- egh (egghead)
- SPR (Sex peptide receptor)
- Est-6 (Esterase 6)
- mbl (muscleblind)
- Acp32CD (Accessory gland protein 32CD)
- Acp33A (Accessory gland-specific peptide 33A)
- Mst57Dc (Male-specific transcript 57Dc)
- Abd-B (Abdominal B)
- dsf (dissatisfaction)
- Esp (Epidermal stripes and patches)
- JhI-26 (Juvenile hormone-inducible protein 26)
- shep (alan shepard)
- Acp36DE (Accessory gland protein 36DE)
- Mst57Da (Male-specific RNA 57Da)
- lectin-46Ca (lectin-46Ca)
- CG10433 (uncharacterized protein)
- frma (fra mauro)
- Nrg (Neuroglian)
- IBIN (Induced by Infection)
- SIFa (SIFamide)
- Acp98AB (Accessory gland protein 98AB)
- sra (sarah)
- hdly (hadley)
- Sems (Seminase)
